# Pancreas_Akada05_44genes

Organism: Homo sapiens
Source: GeneSigDB
Tissue: Pancreas
Study organism: Human
Platform: Custom cDNA Array
Source paper: PMID 15837765, Table21

Table 2. Genes relatively overexpressed in gemcitabine-resistant pancreatic cancer cell lines

Genes (39):
- ATP11C (ATPase phospholipid transporting 11C (ATP11C blood group))
- C5 (complement C5)
- C9orf78 (chromosome 9 open reading frame 78)
- ELN (elastin)
- GNAQ (G protein subunit alpha q)
- HAGH (hydroxyacylglutathione hydrolase)
- HECA (HECA ribonucleoprotein granule regulator)
- INPP5E (inositol polyphosphate-5-phosphatase E)
- ITGA9 (integrin subunit alpha 9)
- JADE3 (jade family PHD finger 3)
- KAT6A (lysine acetyltransferase 6A)
- LAMP2 (lysosome associated membrane protein 2)
- LRP3 (LDL receptor related protein 3)
- LTBP1 (latent transforming growth factor beta binding protein 1)
- MADD (MAP kinase activating death domain)
- MAP3K7 (mitogen-activated protein kinase kinase kinase 7)
- MTSS1 (MTSS I-BAR domain containing 1)
- OGA (O-GlcNAcase)
- OGT (O-linked N-acetylglucosamine (GlcNAc) transferase)
- PCSK7 (proprotein convertase subtilisin/kexin type 7)
- PIK3C3 (phosphatidylinositol 3-kinase catalytic subunit type 3)
- PPP1R15A (protein phosphatase 1 regulatory subunit 15A)
- PPP3CB (protein phosphatase 3 catalytic subunit beta)
- RALBP1 (ralA binding protein 1)
- RPS21 (ribosomal protein S21)
- SAC3D1 (SAC3 domain containing 1)
- SAFB (scaffold attachment factor B)
- SEC23B (SEC23 homolog B, COPII component)
- SEMA5A (semaphorin 5A)
- SLC25A51 (solute carrier family 25 member 51)
- SLC9A3 (solute carrier family 9 member A3)
- SMAD2 (SMAD family member 2)
- SOCS5 (suppressor of cytokine signaling 5)
- STAT5A (signal transducer and activator of transcription 5A)
- TRAF6 (TNF receptor associated factor 6)
- TSC1 (TSC complex subunit 1)
- UAP1 (UDP-N-acetylglucosamine pyrophosphorylase 1)
- UNC13B (unc-13 homolog B)
- VIPR1 (vasoactive intestinal peptide receptor 1)
